Organism: Homo sapiens
Source: Enrichr library GWAS Catalog 2025
Set type: genes mapped to variants associated with a trait
Resource: https://www.ebi.ac.uk/gwas

Genes (17):
- CRISPLD2 (cysteine rich secretory protein LCCL domain containing 2)
- DEPDC1 (DEP domain containing 1)
- ETNK1 (ethanolamine kinase 1)
- GAK (cyclin G associated kinase)
- GPR12 (G protein-coupled receptor 12)
- GRIA3 (glutamate ionotropic receptor AMPA type subunit 3)
- HLA-DOA (major histocompatibility complex, class II, DO alpha)
- HLA-DPA1 (major histocompatibility complex, class II, DP alpha 1)
- HRH1 (histamine receptor H1)
- HS3ST3B1 (heparan sulfate-glucosamine 3-sulfotransferase 3B1)
- ITGA9 (integrin subunit alpha 9)
- KLHL1 (kelch like family member 1)
- LPP (LIM domain containing preferred translocation partner in lipoma)
- RPE65 (retinoid isomerohydrolase RPE65)
- SOX5 (SRY-box transcription factor 5)
- USP12 (ubiquitin specific peptidase 12)
- VPS13A (vacuolar protein sorting 13 homolog A)

Gene list: MORTALITY IN SEPSIS
